Gene list: Syringomyelia
Species: Homo sapiens
Database: Enrichr library Rare Diseases AutoRIF Gene Lists
Set type: genes associated with a disease
Resource: https://amp.pharm.mssm.edu/geneshot/

Genes (160):
NCAPD3, PTN, CASP3, RAN, TG, MKI67, FMO4, PCDH17, CPM, SMS, TNF, BOK, SACS, TES, MSN, ZWINT, MPO, TSC2, LEP, PIK3CA, C3, PML, GHR, C7, MOS,
POLK, NUCLEOLIN, ITCH, OAT, FMO1, NMS, MNX1, MBP, DPT, LRP6, TGFB1, MMUT, OSCAR, ASPN, VIP, NAPB, MIP, AAAS, MVP, PRKN, KCNJ1, GAN, SOX6, ADM, BAX,
VCP, PTPN11, TSC1, VHL, CNTNAP2, CD34, SELL, PGP, ACY1, SCT, CHM, NOTCH3, F2, HRAS, NF2, ACE, SPR, CAST, NMU, GDF6, FGFR2, SRL, CFD, FGF1, AQP4,
CTH, ARID5A, GALE, FGFR1, IGFBP3, TRIO, STIL, NSF, DKK1, KRT10, PGR, GARS1, CTNS, LGI1, CREBBP, LRP5, GFAP, FMO2, CD4, KCNQ1, SCD, IDE, KCNJ10, RHO, COIL,
AGA, MARS1, BSCL2, MAL, NAGA, AQP5, AIDA, RIOX2, KY, CHD7, DST, AQP9, POLE, EBP, C2, PURA, GHRH, KCNJ2, TBL1XR1, AQP8, NISCH, CNTN2, HP, TDH, RIDA,
ROR2, FMO3, BMP1, PTS, KARS1, SRI, GDF3, EDA, FTL, KCNQ3, ATM, AFP, ENAM, COL1A1, REN, PDF, LRP4, BCR, KCNA6, LUM, SRM, TARDBP, FGFR3, ADA, NF1,
C6, AQP1, G6PD, FES, LCAT, MARCO, ABCA1, ARC, BAD, C5
